# TBX19 (T-box transcription factor 19)

Organism: Homo sapiens
Source: RegNetwork

Targets (1):
- NR5A1 (nuclear receptor subfamily 5 group A member 1)
